transverse filament
Saccharomyces cerevisiae S288C, Gene Ontology annotations

A structural unit of the synaptonemal complex that spans the regions between the lateral elements and connects them.

Identifier: GO:0000802
Parent terms: is a cellular anatomical structure; part of synaptonemal complex
Aspect: cellular component
Evidence codes: IDA direct assay

Genes annotated directly (1):
- ZIP1 (Zip1p): located in, IDA PMID:10662769
